# blood microparticle

Organism: Macaca mulatta
Source: Gene Ontology annotations
Aspect: cellular component
Evidence codes: IBA biological aspect of ancestor; ISS sequence or structural similarity

A phospholipid microvesicle that is derived from any of several cell types, such as platelets, blood cells, endothelial cells, or others, and contains membrane receptors as well as other proteins characteristic of the parental cell. Microparticles are heterogeneous in size, and are characterized as microvesicles free of nucleic acids.

Genes annotated directly (4):
- C1R (complement C1r): is active in, IBA
- C1RL (complement C1r subcomponent like): is active in, IBA
- LOC709274: is active in, IBA
- TGFB1 (transforming growth factor beta 1): located in, ISS

Further genes annotated to more specific terms (1):
ENG

Identifier: GO:0072562
Synonyms: cell membrane microparticle
Parent terms: is a cellular anatomical structure; part of extracellular region
Child terms with annotated genes: endothelial microparticle (1)
